H3K36me3 Mobilized CD34 Primary Cells
Homo sapiens, Enrichr library Epigenomics Roadmap HM ChIP-seq

Set type: genes marked by a histone modification in a cell type, from ChIP-seq
Resource: http://www.roadmapepigenomics.org/

Genes (228):
A1BG ABHD16B ACR ACRV1 AGAP1 AGER ANGPTL3 ANKMY1 ASB3 ATP2B1 BACH1 BAIAP2L2 BNIPL BRD4 CATSPER2 CBY3 CCDC120 CDHR5 CDK3 CHCHD5 CHML CLDN15 CLK3 CNTRL COL10A1
CTXN1 DCDC2B DENND4C DIO3 DPH3 DPH3P1 DQX1 DST DUSP28 EGFL7 ELMO3 ENDOU EPGN ERP27 FANK1 FILIP1L FOXO3 GABRR2 GDPD3 GPR141 GPR146 GPR174 GPR75 GPR75-ASB3 GRAMD4
GVINP1 HAL HIGD1C HOXA3 HOXB6 HSP90AB1 HSP90AB3P HTR2B HUS1B IKZF4 ITGAE ITGB1BP2 ITPRIP KCNRG KCNV2 KCTD4 KDM6B KLRB1 KRT10 LDHAL6A LDHAL6B LENEP LPAR6 LPIN2 LRRC37A
LRRC37A2 LRRC37A3 LRRC37B LRRTM2 MAB21L2 MAP3K2 MBNL1 MGAT2 MGAT5 MIA MIR103A1 MIR103A2 MIR106A MIR106B MIR107 MIR1231 MIR1249 MIR1291 MIR134 MIR140 MIR142 MIR146A MIR16-1 MIR181A1 MIR181B1
MIR186 MIR18B MIR195 MIR199A1 MIR19B2 MIR20B MIR223 MIR23A MIR24-1 MIR24-2 MIR26A2 MIR26B MIR27A MIR3064 MIR3074 MIR30C1 MIR30D MIR32 MIR326 MIR328 MIR331 MIR335 MIR340 MIR363 MIR382
MIR485 MIR491 MIR497 MIR499A MIR568 MIR599 MIR668 MIR671 MIR874 MIR877 MIR92A2 MIR99A MIRLET7A1 MIRLET7B MIRLET7C MIRLET7D MIRLET7F1 MORN3 MVP NANOS3 NRON OR10AD1 OR2AK2 OR2W3 PAQR7
PCDHA13 PCDHB13 PCDHB8 PCDHGA2 PCDHGA5 PDE4DIP PECAM1 PHLPP2 PITPNM2 PIWIL4 PLAC8L1 PLEK PLEKHG4 POLN POMGNT1 POU5F2 PPP1R16A PRKD3 PTPRA PTTG1 PTTG2 PTTG3P R3HDM2 RAD54L2 RDH5
RPL36A RPL36AL RRH RRN3 RRN3P2 SETD1A SLC13A3 SLC27A5 SNORA64 SNORD32A SNORD33 SNORD34 SNX16 SPATA25 SPDYE4 TAS2R19 TAS2R20 TAS2R30 TAS2R31 TAS2R33 TAS2R36 TAS2R4 TAS2R43 TAS2R45 TAS2R46
TAS2R50 TMOD4 TNFAIP2 TSPYL1 TSPYL6 TSSK4 TUBA3C TUBA3D TULP4 UTRN VSIG8 YY2 ZGLP1 ZMAT2 ZNF117 ZNF490 ZNF595 ZNF609 ZNF655 ZNF708 ZNF716 ZNF718 ZNF726 ZNF728 ZNF732
ZNF865 ZNF90 ZPBP2
